Gene list: RL952
Species: Homo sapiens
Database: Harmonizome dataset CCLE Cell Line Gene Expression Profiles
Set type: cell line
Association: gene-cell line associations by differential expression of gene across cell lines
Measurement: gene expression by microarray

High expression (245):
CSF2RA S1PR5 SLC38A7 NRXN2 HES2 DEFB1 LAMB4 RAB9A RIPK4 CFH VENTXP1 PCAT6 ATXN10 HSD17B2 PBOV1 PCDH1 WDR97 ANKRD2 SLC2A9 ABCA17P ID3 KLF14 CDK16 LOC100130452 ELF3
KAZN RILPL1 SYCE2 C2CD2 TRPV6 WNT7B LITAF PLXDC2 TDRP LOC400620 SCARA3 JMJD7 VGLL1 PAX1 ART4 ETHE1 ADGRG7 CRABP2 KANK4 PELI3 SOX13 PAQR7 TINCR LOC100507054 SNN
H19 TIGD5 AMOTL1 FBXO6 LOC440117 LOC284950 CYP1A1 TGM7 SDR9C7 C12orf60 RARG PRDM6 SPR ARL4D LOC644135 TCF7L1 HBQ1 SP6 GM2A IGF2BP2-AS1 ZNF331 LHPP HS3ST3B1 HSBP1L1 IER5L
RHBDL2 PI4K2A ZDHHC1 TKT BEND2 ACSF2 C20orf144 M1AP CPA1 LINC00574 PIAS1 NDST1 CXCL16 OLR1 PACSIN3 PTGES2 SCIN FHIP2B HPS6 LY6E CFAP206 HPYR1 JAG2 OTX1 ISYNA1
TXNRD3 IER2 S100A9 MARVELD3 CERS1 FLJ20712 TRIP10 TMEM234 CFHR2 PGCKA1 SIX5 PROSER2 AAGAB A4GNT PHKG1 RNASE7 MYH6 MIP PROX1-AS1 NLRX1 HIP1R MOV10 FAM110A RNPEP PPIC
EXD3 MMAA FAM110C LOC100506999 DLX3 ZNF83 C1QB INTS8 TTTY5 ABCA7 LYPD6B ZNF778 ADAT3 CLEC4GP1 PTPRS PAK6 RTP1 CRYBA1 S100A8 SLC48A1 PSORS1C3 SH2D4A SYT8 NIT2 PLEKHH3
PGK2 NOTCH3 POMGNT1 XYLT1 KIAA1328 CYP4Z1 IVL KLHDC10 KLHL35 P2RY2 TMCO4 CYP24A1 SAA3P RYR1 GSC HUNK CYP11B1 SMAD6 ZNRF4 UBN1 NR2F6 FGFBP1 KCNA10 PSG3 SLC25A35
FOXC1 HOXC13 TULP1 SPRR3 CLIC3 CCNJL RNF144B LTBR THAP3 MPHOSPH6 TLE2 SLC25A28 TYSND1 DHX32 MFF MIR205HG CHP2 GRAMD2A SCD5 OPRD1 SHMT1 ARHGEF37 RDH13 GDPD3 POFUT3
JDP2 MRPL53 LYPD5 ARTN PAXX TAOK3 AFM ZNF768 APOBEC3F BAG4 HYDIN RAB20 SLC29A3 TMEM63A PLEKHF1 TEX38 OSR2 PPP2CB FAM110D MPRIP PADI3 PRSS55 MROH9 C10orf55 NEU2
LOC100131496 FJX1 CASTOR1 SLC17A2 WNT4 NEURL3 PYY SLC22A14 LMAN1L MRGPRX4 TREML1 MAT1A CTDSP1 DNAJB1 CDCA2 ECHDC2 SH3GLB2 OTUD1 RHOD TEX56P

Low expression (171):
TOP2B, TAGLN3, RRAGA, CALR3, NTPCR, HDAC2, DNAJC18, EBP, SERINC1, SMAP1, MSH3, NICN1, PPP1R2, MARCKSL1, PCMT1, TMCO1, CEP41, ZNF518A, MYH4, TOGARAM1, SENP1, PPFIA1, TMEM63C, H2AC16, CARD18,
H4C8, ZNF804B, SLU7, THADA, AMN1, HPD, H3C1, TOMM40L, SLC35F5, LOC100506083, UFL1, CYP2U1, IFNL2, RIC8A, IFT74, ASF1A, ATP13A3, LYRM2, FBXO41, ACAT2, AKAP3, TP53TG1, TIMM17B, MAP3K7, CCDC91,
ODAD4, CDHR2, CTXN3, HBS1L, SLC5A9, ATP7A, LAPTM5, ZNF512, CYB5A, LCMT2, PBDC1, WFDC2, ZUP1, SRCIN1, CREBL2, STARD3NL, LINC00467, TBPL1, CSTL1, TMEM42, OSBPL7, SLC9A6, NIPA2, MSANTD4, MAPDA,
SLAMF1, CCNDBP1, PATE2, SMIM10, NIM1K, SERPINC1, COMP, DARS1, SYNE3, WFDC5, PGK1, KIRREL2, MORC1, TCEAL8, SUMO3, WASHC4, HSPA1L, NR1D2, MAP3K13, XIRP2, CSMD3, JAK1, AHI1, PRKACB, CHUK,
TACC1, ZNF182, ANKAR, ZMYND12, DCPH1, YEATS2, KLRC4, ACCS, OTOF, OR5J2, SLC18A1, DRD1, BTN2A2, UBE2Q2, SLC9A9, CASC15, CYP20A1, GK, SKIC3, LOC286367, MTLN, TBC1D24, APOC1, CROT, HLA-A,
MED23, SLC25A46, PLAC1, RFESD, PHACTR1, BOLA1, TSPYL4, HCAR1, C20orf96, PAQR8, ASGR2, RECQL, ELAPOR1, RIMBP2, LOC285768, THNSL1, ZNF223, CD164, NF2, LOC653739, CHMP5, ZNF485, NUBPL, C7, ZDHHC2,
RBM3, RNGTT, FADS1, CCDC28A, ERICH6, LRRC20, TRAC, CCDC172, ACTN2, TSPYL1, HDC, MGC16275, OR10A3, GOLT1B, DEFA5, IGF2BP2, SLC44A4, PF4V1, EIF3E, DRC5, ZNF22
